bone resorption
Sus scrofa, Gene Ontology annotations

The process in which specialized cells known as osteoclasts degrade the organic and inorganic portions of bone, and endocytose and transport the degradation products.

Identifier: GO:0045453
Parent terms: is a tissue homeostasis; part of bone remodeling
Aspect: biological process
Evidence codes: IEA electronic annotation

Genes annotated directly: involved in, IEA (6):
- GPR55 (G protein-coupled receptor 55)
- PTK2B (protein tyrosine kinase 2 beta)
- RAB3D (RAB3D, member RAS oncogene family)
- SRC (SRC proto-oncogene, non-receptor tyrosine kinase)
- TPP1 (tripeptidyl peptidase 1)
- TRAF6 (TNF receptor associated factor 6)
